Organism: Homo sapiens
Source: Harmonizome dataset GO Biological Process Annotations 2025
Set type: biological process
Association: gene-biological process associations from curated gene annotations
Measurement: association by literature curation

Genes (17):
- SMPDL3B (sphingomyelin phosphodiesterase acid like 3B)
- MGST2 (microsomal glutathione S-transferase 2)
- ARV1 (ARV1 fatty acid homeostasis modulator)
- GAL3ST1 (galactose-3-O-sulfotransferase 1)
- TECR (trans-2,3-enoyl-CoA reductase)
- B4GALT4 (beta-1,4-galactosyltransferase 4)
- ALOX12B (arachidonate 12-lipoxygenase, 12R type)
- CERKL (CERK like autophagy regulator)
- AGMO (alkylglycerol monooxygenase)
- TEX2 (testis expressed 2)
- ALOXE3 (arachidonate epidermal lipoxygenase 3)
- SPTLC1 (serine palmitoyltransferase long chain base subunit 1)
- CYP1B1 (cytochrome P450 family 1 subfamily B member 1)
- ST6GALNAC4 (ST6 N-acetylgalactosaminide alpha-2,6-sialyltransferase 4)
- ACER1 (alkaline ceramidase 1)
- SERINC1 (serine incorporator 1)
- FUT2 (fucosyltransferase 2 (H blood group))

Gene list: membrane lipid metabolic process
The chemical reactions and pathways involving membrane lipids, any lipid found in or associated with a biological membrane. (Gene Ontology, GO_0006643)
Link: http://amigo.geneontology.org/amigo/term/GO:0006643
